maturation of 5.8S rRNA from tricistronic rRNA transcript (SSU-rRNA, 5.8S rRNA, LSU-rRNA)
Aspergillus nidulans FGSC A4, Gene Ontology annotations

Any process involved in the maturation of an rRNA molecule originally produced as part of a tricistronic rRNA transcript that contained the Small SubUnit (SSU) rRNA, the 5.8S rRNA, and the Large SubUnit (LSU) rRNA, in that order, from 5' to 3' along the primary transcript.

Identifier: GO:0000466
Parent terms: is a maturation of 5.8S rRNA
Child terms with annotated genes: endonucleolytic cleavage in ITS1 to separate SSU-rRNA from 5.8S rRNA and LSU-rRNA from tricistronic rRNA transcript (SSU-rRNA, 5.8S rRNA, LSU-rRNA) (21); cleavage in ITS2 between 5.8S rRNA and LSU-rRNA of tricistronic rRNA transcript (SSU-rRNA, 5.8S rRNA, LSU-rRNA) (3); endonucleolytic cleavage in ITS1 upstream of 5.8S rRNA from tricistronic rRNA transcript (SSU-rRNA, 5.8S rRNA, LSU-rRNA) (3); exonucleolytic trimming to generate mature 5'-end of 5.8S rRNA from tricistronic rRNA transcript (SSU-rRNA, 5.8S rRNA, LSU-rRNA) (1); exonucleolytic trimming to generate mature 3'-end of 5.8S rRNA from tricistronic rRNA transcript (SSU-rRNA, 5.8S rRNA, LSU-rRNA) (9)
Aspect: biological process
Evidence codes: IBA biological aspect of ancestor; IEA electronic annotation

Genes annotated directly (1):
- spb1 (rRNA methyltransferase spb1): involved in, IBA; IEA

Genes annotated directly: involved in, IBA (5):
ANIA_00237, ANIA_06495, ANIA_08247, ANIA_08834, nsa2

Genes annotated directly: involved in, IEA (7):
nop7 erb1 tif6 ANIA_06612 ANIA_00133 ytm1 rai1

Further genes annotated to more specific terms (34):
- ANIA_03657 (exosome catalytic subunit DIS3)
- ANIA_04065 (KRI1 family protein)
- ANIA_10865 (rRNA-processing FCF1 family protein)
- ANIA_05875 (ribosome biosynthesis protein KRR1)
- ANIA_09398 (snoRNA-binding rRNA-processing protein ENP1)
- mrd1 (RNA-binding ribosome biosynthesis protein MRD1)
- ANIA_10055 (ribosome biogenesis protein BRX1)
- rps21 (40S ribosomal protein eS21)
- ANIA_02759 (18S rRNA pseudouridine methyltransferase)
- ANIA_03812 (exosome non-catalytic core subunit SKI6)
- rpl37
- nop9 (RNA-binding RNA processing protein NOP9)
- ANIA_10406 (exosome non-catalytic core subunit RRP4)
- ANIA_05789 (18S rRNA methyltransferase BUD23)
- ANIA_01474 (rRNA-processing endoribonuclease)
- ANIA_06244 (exosome non-catalytic core subunit RRP42)
- pno1
- ANIA_07458 (WD40 repeat domain-containing protein)
- ANIA_08183 (snoRNA-binding rRNA-processing protein PWP2)
- grc3 (polynucleotide 5'-hydroxyl-kinase)
- ANIA_05001 (uncharacterized protein)
- ANIA_11250 (exosome non-catalytic core subunit CSL4)
- ANIA_03652 (ribonuclease P protein subunit p40)
- ANIA_06265 (WDR46/Utp7 family WD40 repeat domain-containing protein)
- ANIA_04456 (ribosomal RNA-processing protein RRP9)
- esf2
- ANIA_10348 (oligoribonuclease)
- ANIA_06111 (exosome non-catalytic core subunit RRP45)
- ANIA_02147 (protein rrp5)
- nop58 (RNA-processing protein NOP58)
- ANIA_06088 (uncharacterized protein)
- ANIA_04617 (exosome non-catalytic core subunit RRP40)
- ANIA_00305 (snoRNA-binding rRNA-processing protein DIP2)
- dbp7 (putative ATP-dependent RNA helicase)
